GO term: regulation of alpha-beta T cell differentiation
Species: Rattus norvegicus
Database: Gene Ontology annotations
Description: Any process that modulates the frequency, rate or extent of alpha-beta T cell differentiation.
Identifier: GO:0046637
Synonyms: regulation of alpha-beta T lymphocyte differentiation; regulation of alpha-beta T-cell differentiation; regulation of alpha-beta T-lymphocyte differentiation
Parent terms: is a regulation of T cell differentiation; is a regulation of alpha-beta T cell activation
Regulates: regulates alpha-beta T cell differentiation
Child terms with annotated genes: regulation of CD4-positive, alpha-beta T cell differentiation (60); regulation of CD8-positive, alpha-beta T cell differentiation (8); positive regulation of alpha-beta T cell differentiation (53); negative regulation of alpha-beta T cell differentiation (32); regulation of NK T cell differentiation (8)
Aspect: biological process
Evidence codes: ISO sequence orthology

Shown not to apply (1):
- Ankle1 (ankyrin repeat and LEM domain containing 1): involved in, ISO

Further genes annotated to more specific terms (78):
Ada, Anxa1, Ap3b1, Ap3d1, Ascl2, Bcl6, Brd2, Brd4, Cbfb, Ccl19, Cd1d1, Cd69, Cd83, Ep300, Foxp3, Gata3, Gimap5, Gli3, Gpr65, Hlx, Hmgb1, Ihh, Ikzf1, Il18, Il2,
Il23a, Il27, Il2rg, Il4, Il4r, Il6, Jak3, Kcnk18, Klhl25, Lgals1, Lilrb4, Loxl3, Malt1, Mir301a, Mir326, Nckap1l, Nfkbid, Nfkbiz, Nkap, Nlrp3, Opa1, Pf4, Pnp, Prdm1, Prkcz,
Rara, Rc3h1, Rc3h2, Rhoa, Ripk2, RT1-Da, RT1-Db1, Runx1, Runx3, Sash3, Sh3rf1, Shb, Shh, Slc4a2, Smad7, Socs1, Socs5, Stat5a, Syk, Tbx21, Tgfbr2, Tnfsf18, Tnfsf4, Zap70, Zbtb16,
Zbtb7b, Zc3h12a, Zfp683
